GO term: left-handed Z-RNA immune receptor activity
Species: Rattus norvegicus
Database: Gene Ontology annotations
Description: Combining with a left-handed Z-RNA and transmitting the signal to initiate an innate immune response. Z-RNA is a left-handed double-helical conformation of RNA in which the phosphate backbone zigzags.
Identifier: GO:7770073
Synonyms: Z-RNA immune receptor activity
Parent terms: is a double-stranded RNA immune receptor activity
Aspect: molecular function
Evidence codes: ISO sequence orthology; ISS sequence or structural similarity

Genes annotated directly (1):
- Zbp1 (Z-DNA binding protein 1): enables, ISS; ISO
